Organism: Homo sapiens
Source: miEAA, NPInter mature

microRNAs (2):
- hsa-miR-3064-5p
- hsa-miR-6504-5p

microRNA set: UBXN11
